receptor clustering (GO:0043113)
Drosophila melanogaster, FlyEnrichr library GO Biological Process GeneRIF Predicted zscore

Set type: genes predicted for the term from their co-expression with genes already linked to it

Genes (29):
- Fak (Focal adhesion kinase)
- shn (schnurri)
- Ten-m (Tenascin major)
- kuz (kuzbanian)
- aPKC (atypical protein kinase C)
- S6kII (Ribosomal protein S6 kinase II)
- RasGAP1 (Ras GTPase activating protein 1)
- babo (baboon)
- DIP2 (DISCO Interacting Protein 2)
- Ada2a (transcriptional Adaptor 2a)
- kug (kugelei)
- Kdm2 (Lysine demethylase 2)
- trio (trio)
- AGO1 (Argonaute-1)
- EcR (Ecdysone receptor)
- Src42A (Src oncogene at 42A)
- unc-5 (unc-5)
- disp (dispatched)
- mbc (myoblast city)
- Dhc64C (Dynein heavy chain 64C)
- Wnt5 (Wnt oncogene analog 5)
- spen (split ends)
- spg (sponge)
- Apc (APC-like)
- Dark (Death-associated APAF1-related killer)
- fru (fruitless)
- sl (small wing)
- Cap-H2 (Chromosome associated protein H2)
- Gprk2 (G protein-coupled receptor kinase 2)
